# regulation of extracellular exosome assembly

Organism: Bos taurus
Source: Gene Ontology annotations
Aspect: biological process
Evidence codes: IEA electronic annotation

Any process that modulates the frequency, rate or extent of extracellular vesicular exosome assembly.

Genes annotated directly (2):
- LOC786363 (tumor susceptibility gene 101 protein): involved in, IEA
- STAM (signal transducing adaptor molecule): involved in, IEA

Further genes annotated to more specific terms (3):
SDC1, SDC4, SDCBP

Identifier: GO:1903551
Synonyms: regulation of extracellular vesicular exosome assembly
Parent terms: is a regulation of organelle assembly
Regulates: regulates extracellular exosome assembly
Child terms with annotated genes: positive regulation of extracellular exosome assembly (3)
